Disease: Dysmorphic features
Species: Homo sapiens
Database: DisGeNET, all sources
UMLS: C0432072
Class: Congenital Abnormality

Score 0.3 or more (2):
TRAPPC6A, PCGF2

Score 0.1 to 0.3 (336):
CSNK2A1, PMM2, TCF4, TCF20, MED12, PIGN, SETD5, DHCR7, ELN, EZH2, BPTF, FGD1, FOXG1, MECP2, MEF2C, NF1, NFIA, PPP2R5D, PTCH1, NR2F2, UBE2A, PPM1D, PHF8, EXOC6B, MED13L,
FOXP1, OTUD6B, MAGEL2, CHD7, NGLY1, ARID1B, NSD1, TBL1XR1, ASXL3, UBE3B, ASXL1, NEXMIF, ACTA1, ACTB, ACTG1, ADCY5, ACAN, SLC25A4, ATP1A3, ALDH7A1, ATP6V1B1, ATRX, AUH, AVPR2, BBS2,
BRAF, BRCA2, BTD, CACNA1A, CASR, CBL, CCND2, CDC42, CHD2, CHD4, CHRNB2, CHRNG, CLTC, COL1A1, COL1A2, COL2A1, COL4A1, COL6A2, COL7A1, COL11A1, COL11A2, CREBBP, CSF1R, CSTB, CTNNB1,
DDX3X, DLG3, DNM1, DNAH5, DYNC1H1, DNMT3A, DOCK1, DOCK3, DSCAM, DYRK1A, ECHS1, EP300, CLN8, EYA4, ERCC6, ERF, FBN1, FGFR3, FGFR2, FLG, FLT4, G6PD, GAA, GABRA1, GABRB3,
B4GALNT1, GALNS, GHSR, GJA1, GJB2, GLE1, GLI2, GNAS, GPD1, GRIN1, GUCY2D, H1-4, H3-3A, HNF4A, HNRNPH2, HNRNPK, HNRNPU, HPRT1, HTC2, RBPJ, ANOS1, KCNH2, KCNQ2, KIF11, LIG4,
SMAD4, MAN2B1, MEFV, KMT2A, MN1, MPZ, MTIF2, MYBPC3, NAGLU, NEB, NHS, CNOT3, NOTCH1, NPR2, NTRK1, OCA2, OPA1, OTX2, PAFAH1B1, PCNT, CHMP1A, PDHA1, PEX6, PKD1, PLCB4,
PLP1, PMP22, POU3F3, MAP2K1, PRPS1, RELN, PTEN, PTPN11, PURA, PYCR1, RAD51, RAF1, RIT1, RPS6KA3, RYR1, SCN1A, SCN2A, SCN8A, SGSH, SKI, SLC1A4, SLC2A1, SLC6A1, SLC6A8, SLC16A2,
SMARCA2, SMARCB1, SON, SOS1, SOX9, SPAST, CDKL5, SURF1, SYT1, TBX1, TBCE, TFAP2A, TGFBR2, THRA, TRIO, TRPS1, UBE3A, SLC35A2, KDM6A, TUBA1A, BRPF1, SHOC2, KMT2D, LZTR1, USP9X,
RBM10, KDM5C, SMC1A, CUL4B, CUL3, CASK, CDK13, SYNGAP1, PIGQ, ADGRG1, TRIP12, EFTUD2, RECQL4, ECEL1, SETD1A, ZEB2, AKT3, ABCC9, PQBP1, SF3B4, STAG1, LAMC3, ZBTB18, DEAF1, CTCF,
AP4B1, RAI1, ZMYND11, SRCAP, MSL3, TLK2, WDR45, AP4S1, MAN1B1, PUF60, RAB3GAP1, SHANK2, NMNAT2, SPART, POGZ, CAMTA1, SATB2, ADNP, ATP13A2, RBFOX2, CIZ1, VAX2, SIN3A, MMACHC, SETBP1,
ZBTB20, FBXL4, SACS, SETD2, ANKRD11, DUOX2, KMT5B, COQ4, TMEM216, WAC, TMEM138, PTRH2, BCL11A, NLGN3, TMCO1, OXSM, RMND1, FOXRED1, POMGNT1, OSGEP, TRMU, PACS1, HDAC8, ZC4H2, PNPLA2,
GJC2, VARS2, THOC2, MCOLN1, PRR12, AARS2, HECW2, PCDH19, DOCK6, CHD8, ZSWIM6, TRPV4, ALX4, PIEZO2, XYLT1, XYLT2, IRF2BPL, BCL11B, CPLANE1, GNPTAB, THOC6, SLC52A2, TMEM231, SRD5A3, EHMT1,
WDR26, CEP63, WNT10A, PHF6, GPT2, COL27A1, DOCK7, TMEM67, PKDCC, PGAP3, SLC52A3, ODAD3, METTL23, SPNS2, AMER1, B3GALNT2, GNAS-AS1, VPS13B, SPRED1, SASS6, ARX, ARID2, TUBB, BRAT1, EBF3,
ASPM, CHAMP1, KANSL1, CCDST, KIF7, SOX9-AS1, LINC02245, TMEM151B, SRD5A3-AS1, SCN1A-AS1, SNHG14

Score below 0.1, mostly text-mined (101):
KCNJ2, GH1, SOX5, IGF1, RUNX1, HIVEP2, IGFBP3, PPP3CA, NRXN1, AUTS2, MBD5, ADK, JAG1, ATR, BMP2, BTG1, VPS51, CACNA1C, CD38, CDKN1C, COX4I1, CPT2, CTSK, DBH, DCR,
DDX6, FGFR1, FLI1, FMR1, GABRA3, GNB2, GRB10, GTF2I, HTT, FOXA2, HRAS, IGF1R, IGF2, IGFBP2, INSR, IRF6, JARID2, LETM1, MAP1B, MEIS2, MT-CO1, NDN, OPRD1, PIK3CA, PPP1CB,
PTGS1, RPS23, SHOX, SOX11, TAF1, TP53, TPM2, TWIST1, VLDLR, NSD2, YWHAE, MOGS, TNFRSF10C, HESX1, IL33R, AP4M1, CRLF1, GTF2IRD1, REC8, EDIL3, BCAP31, COG5, STAG2, SEPTIN9, IL1RAPL1,
MAST1, KDM6B, ARHGEF9, SZT2, SMCHD1, DICER1, ATRNL1, INTS1, SOX6, IARS2, GATAD2B, NLGN2, FNDC3B, UPF3B, ALG8, DERL1, NAA15, ITCH, HES7, WDR20, PRRT2, TWIST2, PTCHD1, STAC3, REXO1L1P,
PIGW
